positive regulation of peptidyl-threonine phosphorylation (GO:0010800)
Homo sapiens, miEAA, GO Annotations indirect mature

microRNAs (728):
hsa-let-7a-2-3p, hsa-let-7a-5p, hsa-let-7b-5p, hsa-let-7c-3p, hsa-let-7d-5p, hsa-let-7e-5p, hsa-let-7f-5p, hsa-let-7g-3p, hsa-miR-1-3p, hsa-miR-100-5p, hsa-miR-101-3p, hsa-miR-103a-3p, hsa-miR-106a-3p, hsa-miR-106a-5p, hsa-miR-106b-5p, hsa-miR-107, hsa-miR-10a-5p, hsa-miR-10b-3p, hsa-miR-10b-5p, hsa-miR-1193, hsa-miR-1200, hsa-miR-1207-5p, hsa-miR-1208, hsa-miR-122-5p, hsa-miR-1224-3p,
hsa-miR-1225-3p, hsa-miR-1227-3p, hsa-miR-1229-5p, hsa-miR-122b-3p, hsa-miR-1233-3p, hsa-miR-1233-5p, hsa-miR-1237-5p, hsa-miR-1238-3p, hsa-miR-124-3p, hsa-miR-1244, hsa-miR-1245b-5p, hsa-miR-1246, hsa-miR-1250-3p, hsa-miR-1253, hsa-miR-1255a, hsa-miR-1255b-5p, hsa-miR-125a-5p, hsa-miR-125b-5p, hsa-miR-1260b, hsa-miR-1261, hsa-miR-1266-5p, hsa-miR-1268a, hsa-miR-1268b, hsa-miR-1269a, hsa-miR-1269b,
hsa-miR-1273h-5p, hsa-miR-1276, hsa-miR-1279, hsa-miR-128-3p, hsa-miR-1285-3p, hsa-miR-1288-3p, hsa-miR-129-5p, hsa-miR-1290, hsa-miR-1296-5p, hsa-miR-1301-3p, hsa-miR-1304-3p, hsa-miR-1304-5p, hsa-miR-1305, hsa-miR-1307-3p, hsa-miR-130a-3p, hsa-miR-130b-3p, hsa-miR-132-3p, hsa-miR-1322, hsa-miR-1324, hsa-miR-137-3p, hsa-miR-142-3p, hsa-miR-142-5p, hsa-miR-143-3p, hsa-miR-143-5p, hsa-miR-144-3p,
hsa-miR-1468-3p, hsa-miR-146a-5p, hsa-miR-1470, hsa-miR-148a-3p, hsa-miR-148b-3p, hsa-miR-149-3p, hsa-miR-151a-3p, hsa-miR-152-3p, hsa-miR-154-3p, hsa-miR-155-3p, hsa-miR-155-5p, hsa-miR-15a-5p, hsa-miR-15b-5p, hsa-miR-16-5p, hsa-miR-17-5p, hsa-miR-181a-5p, hsa-miR-181b-2-3p, hsa-miR-181b-3p, hsa-miR-182-5p, hsa-miR-1827, hsa-miR-183-5p, hsa-miR-185-3p, hsa-miR-185-5p, hsa-miR-186-5p, hsa-miR-188-5p,
hsa-miR-18a-3p, hsa-miR-18b-3p, hsa-miR-1909-3p, hsa-miR-190a-3p, hsa-miR-1910-3p, hsa-miR-1911-5p, hsa-miR-1914-3p, hsa-miR-1915-5p, hsa-miR-192-3p, hsa-miR-192-5p, hsa-miR-193b-5p, hsa-miR-195-5p, hsa-miR-196a-5p, hsa-miR-196b-5p, hsa-miR-197-3p, hsa-miR-197-5p, hsa-miR-1972, hsa-miR-199a-3p, hsa-miR-19a-3p, hsa-miR-19a-5p, hsa-miR-19b-1-5p, hsa-miR-19b-2-5p, hsa-miR-19b-3p, hsa-miR-200b-3p, hsa-miR-200c-3p,
hsa-miR-204-5p, hsa-miR-206, hsa-miR-20a-5p, hsa-miR-20b-5p, hsa-miR-21-3p, hsa-miR-21-5p, hsa-miR-210-3p, hsa-miR-211-3p, hsa-miR-211-5p, hsa-miR-2110, hsa-miR-214-3p, hsa-miR-215-5p, hsa-miR-216a-3p, hsa-miR-216a-5p, hsa-miR-216b-5p, hsa-miR-218-5p, hsa-miR-22-3p, hsa-miR-222-3p, hsa-miR-223-5p, hsa-miR-224-3p, hsa-miR-2276-3p, hsa-miR-24-3p, hsa-miR-2467-3p, hsa-miR-2467-5p, hsa-miR-26b-5p,
hsa-miR-27a-3p, hsa-miR-27b-3p, hsa-miR-28-5p, hsa-miR-296-5p, hsa-miR-297, hsa-miR-298, hsa-miR-29a-3p, hsa-miR-29a-5p, hsa-miR-29b-1-5p, hsa-miR-29b-3p, hsa-miR-29c-3p, hsa-miR-301a-3p, hsa-miR-301b-3p, hsa-miR-302b-5p, hsa-miR-302c-5p, hsa-miR-302d-5p, hsa-miR-30a-5p, hsa-miR-30b-3p, hsa-miR-30c-1-3p, hsa-miR-30c-2-3p, hsa-miR-3120-3p, hsa-miR-3122, hsa-miR-3123, hsa-miR-3127-3p, hsa-miR-3130-5p,
hsa-miR-3132, hsa-miR-3135b, hsa-miR-3136-5p, hsa-miR-3142, hsa-miR-3148, hsa-miR-3150a-3p, hsa-miR-3150b-3p, hsa-miR-3151-5p, hsa-miR-3157-3p, hsa-miR-3157-5p, hsa-miR-3158-5p, hsa-miR-3163, hsa-miR-3167, hsa-miR-3170, hsa-miR-3183, hsa-miR-3184-5p, hsa-miR-3185, hsa-miR-3187-5p, hsa-miR-3188, hsa-miR-3190-5p, hsa-miR-3192-3p, hsa-miR-3202, hsa-miR-320a-3p, hsa-miR-320c, hsa-miR-324-3p,
hsa-miR-326, hsa-miR-328-3p, hsa-miR-328-5p, hsa-miR-329-3p, hsa-miR-330-5p, hsa-miR-335-5p, hsa-miR-337-5p, hsa-miR-339-5p, hsa-miR-340-5p, hsa-miR-342-3p, hsa-miR-34a-5p, hsa-miR-3605-5p, hsa-miR-3606-5p, hsa-miR-3609, hsa-miR-3612, hsa-miR-3613-3p, hsa-miR-3614-3p, hsa-miR-3616-3p, hsa-miR-3616-5p, hsa-miR-3617-5p, hsa-miR-362-3p, hsa-miR-3620-3p, hsa-miR-3622b-5p, hsa-miR-3646, hsa-miR-3652,
hsa-miR-3659, hsa-miR-3662, hsa-miR-3665, hsa-miR-3666, hsa-miR-3672, hsa-miR-3679-3p, hsa-miR-3680-3p, hsa-miR-3681-3p, hsa-miR-3686, hsa-miR-3688-3p, hsa-miR-3689a-3p, hsa-miR-3689b-3p, hsa-miR-3689c, hsa-miR-369-3p, hsa-miR-3690, hsa-miR-3714, hsa-miR-371a-5p, hsa-miR-371b-3p, hsa-miR-371b-5p, hsa-miR-372-5p, hsa-miR-373-5p, hsa-miR-374a-3p, hsa-miR-374c-5p, hsa-miR-375-3p, hsa-miR-377-5p,
hsa-miR-378a-3p, hsa-miR-378b, hsa-miR-378c, hsa-miR-378d, hsa-miR-378e, hsa-miR-378f, hsa-miR-378h, hsa-miR-378i, hsa-miR-379-3p, hsa-miR-380-3p, hsa-miR-382-3p, hsa-miR-382-5p, hsa-miR-3908, hsa-miR-3913-5p, hsa-miR-3920, hsa-miR-3924, hsa-miR-3925-5p, hsa-miR-3926, hsa-miR-3927-3p, hsa-miR-3927-5p, hsa-miR-3936, hsa-miR-3941, hsa-miR-3975, hsa-miR-3978, hsa-miR-411-3p,
hsa-miR-411-5p, hsa-miR-422a, hsa-miR-423-3p, hsa-miR-423-5p, hsa-miR-424-3p, hsa-miR-424-5p, hsa-miR-4252, hsa-miR-4253, hsa-miR-4257, hsa-miR-4260, hsa-miR-4261, hsa-miR-4270, hsa-miR-4271, hsa-miR-4279, hsa-miR-4280, hsa-miR-4284, hsa-miR-4286, hsa-miR-4287, hsa-miR-429, hsa-miR-4295, hsa-miR-4297, hsa-miR-4301, hsa-miR-4304, hsa-miR-4306, hsa-miR-4310,
hsa-miR-4311, hsa-miR-432-3p, hsa-miR-4324, hsa-miR-4420, hsa-miR-4421, hsa-miR-4428, hsa-miR-4430, hsa-miR-4433a-3p, hsa-miR-4438, hsa-miR-4439, hsa-miR-4441, hsa-miR-4446-5p, hsa-miR-4447, hsa-miR-4453, hsa-miR-4463, hsa-miR-4469, hsa-miR-4472, hsa-miR-4477b, hsa-miR-4482-5p, hsa-miR-4484, hsa-miR-4485-3p, hsa-miR-4488, hsa-miR-4493, hsa-miR-4495, hsa-miR-4499,
hsa-miR-449b-3p, hsa-miR-450a-1-3p, hsa-miR-450a-2-3p, hsa-miR-450b-5p, hsa-miR-4514, hsa-miR-4515, hsa-miR-4518, hsa-miR-4519, hsa-miR-451a, hsa-miR-4524a-5p, hsa-miR-4524b-5p, hsa-miR-4530, hsa-miR-4537, hsa-miR-4538, hsa-miR-454-3p, hsa-miR-454-5p, hsa-miR-455-3p, hsa-miR-4635, hsa-miR-4638-5p, hsa-miR-4639-3p, hsa-miR-4639-5p, hsa-miR-4643, hsa-miR-4644, hsa-miR-4645-3p, hsa-miR-4649-3p,
hsa-miR-4649-5p, hsa-miR-4650-5p, hsa-miR-4659a-3p, hsa-miR-4659b-3p, hsa-miR-4660, hsa-miR-4662a-3p, hsa-miR-4667-3p, hsa-miR-4667-5p, hsa-miR-4668-5p, hsa-miR-4670-3p, hsa-miR-4671-3p, hsa-miR-4675, hsa-miR-4678, hsa-miR-4683, hsa-miR-4684-5p, hsa-miR-4685-3p, hsa-miR-4685-5p, hsa-miR-4688, hsa-miR-4689, hsa-miR-4691-3p, hsa-miR-4691-5p, hsa-miR-4692, hsa-miR-4693-3p, hsa-miR-4695-3p, hsa-miR-4695-5p,
hsa-miR-4696, hsa-miR-4697-5p, hsa-miR-4698, hsa-miR-4699-3p, hsa-miR-4700-3p, hsa-miR-4700-5p, hsa-miR-4703-3p, hsa-miR-4708-3p, hsa-miR-4708-5p, hsa-miR-4709-3p, hsa-miR-4711-5p, hsa-miR-4722-5p, hsa-miR-4723-3p, hsa-miR-4723-5p, hsa-miR-4725-3p, hsa-miR-4728-5p, hsa-miR-4729, hsa-miR-4733-3p, hsa-miR-4736, hsa-miR-4740-5p, hsa-miR-4741, hsa-miR-4742-3p, hsa-miR-4747-5p, hsa-miR-4760-3p, hsa-miR-4761-3p,
hsa-miR-4762-3p, hsa-miR-4763-3p, hsa-miR-4767, hsa-miR-4768-3p, hsa-miR-4770, hsa-miR-4772-3p, hsa-miR-4773, hsa-miR-4777-5p, hsa-miR-4779, hsa-miR-4783-5p, hsa-miR-4784, hsa-miR-4786-5p, hsa-miR-4790-5p, hsa-miR-4793-3p, hsa-miR-4795-5p, hsa-miR-4796-3p, hsa-miR-4802-3p, hsa-miR-484, hsa-miR-485-5p, hsa-miR-486-3p, hsa-miR-487a-3p, hsa-miR-488-3p, hsa-miR-490-3p, hsa-miR-490-5p, hsa-miR-491-5p,
hsa-miR-493-3p, hsa-miR-493-5p, hsa-miR-494-3p, hsa-miR-495-5p, hsa-miR-497-5p, hsa-miR-498-5p, hsa-miR-499a-3p, hsa-miR-499b-3p, hsa-miR-5000-5p, hsa-miR-5003-5p, hsa-miR-500a-5p, hsa-miR-5011-5p, hsa-miR-502-5p, hsa-miR-503-5p, hsa-miR-504-3p, hsa-miR-5047, hsa-miR-505-5p, hsa-miR-506-3p, hsa-miR-507, hsa-miR-508-5p, hsa-miR-509-3-5p, hsa-miR-5093, hsa-miR-510-5p, hsa-miR-511-3p, hsa-miR-513a-5p,
hsa-miR-515-5p, hsa-miR-5186, hsa-miR-5187-5p, hsa-miR-5189-3p, hsa-miR-5189-5p, hsa-miR-518d-5p, hsa-miR-518e-5p, hsa-miR-518f-5p, hsa-miR-5190, hsa-miR-5192, hsa-miR-5194, hsa-miR-5196-5p, hsa-miR-5197-3p, hsa-miR-519a-3p, hsa-miR-519a-5p, hsa-miR-519b-3p, hsa-miR-519b-5p, hsa-miR-519c-3p, hsa-miR-519c-5p, hsa-miR-519d-3p, hsa-miR-519d-5p, hsa-miR-519e-5p, hsa-miR-520c-3p, hsa-miR-520c-5p, hsa-miR-520d-5p,
hsa-miR-520g-5p, hsa-miR-522-3p, hsa-miR-522-5p, hsa-miR-523-5p, hsa-miR-524-5p, hsa-miR-526a-5p, hsa-miR-526b-3p, hsa-miR-526b-5p, hsa-miR-532-3p, hsa-miR-539-5p, hsa-miR-541-3p, hsa-miR-542-3p, hsa-miR-544b, hsa-miR-545-5p, hsa-miR-548a-3p, hsa-miR-548ad-3p, hsa-miR-548ag, hsa-miR-548ah-5p, hsa-miR-548ai, hsa-miR-548aj-5p, hsa-miR-548an, hsa-miR-548ar-3p, hsa-miR-548as-3p, hsa-miR-548av-5p, hsa-miR-548aw,
hsa-miR-548az-3p, hsa-miR-548ba, hsa-miR-548c-3p, hsa-miR-548e-3p, hsa-miR-548f-3p, hsa-miR-548f-5p, hsa-miR-548g-5p, hsa-miR-548k, hsa-miR-548n, hsa-miR-548s, hsa-miR-548x-5p, hsa-miR-550a-3p, hsa-miR-550b-2-5p, hsa-miR-551b-5p, hsa-miR-557, hsa-miR-5580-3p, hsa-miR-5581-5p, hsa-miR-5582-3p, hsa-miR-5584-5p, hsa-miR-5589-3p, hsa-miR-5590-3p, hsa-miR-5590-5p, hsa-miR-564, hsa-miR-567, hsa-miR-5680,
hsa-miR-5682, hsa-miR-5693, hsa-miR-5695, hsa-miR-5696, hsa-miR-5698, hsa-miR-5699-3p, hsa-miR-570-3p, hsa-miR-570-5p, hsa-miR-5700, hsa-miR-573, hsa-miR-574-3p, hsa-miR-579-3p, hsa-miR-580-3p, hsa-miR-583, hsa-miR-584-5p, hsa-miR-585-3p, hsa-miR-585-5p, hsa-miR-586, hsa-miR-589-3p, hsa-miR-590-5p, hsa-miR-593-3p, hsa-miR-593-5p, hsa-miR-595, hsa-miR-598-3p, hsa-miR-600,
hsa-miR-603, hsa-miR-6073, hsa-miR-6076, hsa-miR-6077, hsa-miR-6079, hsa-miR-6085, hsa-miR-6086, hsa-miR-6088, hsa-miR-6089, hsa-miR-612, hsa-miR-6124, hsa-miR-613, hsa-miR-616-5p, hsa-miR-619-3p, hsa-miR-625-5p, hsa-miR-633, hsa-miR-634, hsa-miR-637, hsa-miR-641, hsa-miR-646, hsa-miR-648, hsa-miR-6499-3p, hsa-miR-650, hsa-miR-6502-3p, hsa-miR-6504-3p,
hsa-miR-6505-5p, hsa-miR-651-3p, hsa-miR-6511a-5p, hsa-miR-6512-3p, hsa-miR-6513-5p, hsa-miR-6516-5p, hsa-miR-653-5p, hsa-miR-654-5p, hsa-miR-655-3p, hsa-miR-657, hsa-miR-659-3p, hsa-miR-660-3p, hsa-miR-660-5p, hsa-miR-661, hsa-miR-663a, hsa-miR-664a-3p, hsa-miR-664b-3p, hsa-miR-665, hsa-miR-668-3p, hsa-miR-670-3p, hsa-miR-6720-5p, hsa-miR-6721-5p, hsa-miR-6722-3p, hsa-miR-6728-5p, hsa-miR-6729-5p,
hsa-miR-6732-3p, hsa-miR-6734-3p, hsa-miR-6734-5p, hsa-miR-6738-5p, hsa-miR-6741-3p, hsa-miR-6742-5p, hsa-miR-6743-5p, hsa-miR-675-5p, hsa-miR-6754-5p, hsa-miR-6756-3p, hsa-miR-6759-3p, hsa-miR-6760-3p, hsa-miR-6763-5p, hsa-miR-6765-5p, hsa-miR-6769b-3p, hsa-miR-6773-3p, hsa-miR-6777-3p, hsa-miR-6778-5p, hsa-miR-6779-5p, hsa-miR-6780a-3p, hsa-miR-6780a-5p, hsa-miR-6780b-5p, hsa-miR-6785-5p, hsa-miR-6786-3p, hsa-miR-6788-5p,
hsa-miR-6789-3p, hsa-miR-6791-3p, hsa-miR-6792-3p, hsa-miR-6792-5p, hsa-miR-6795-5p, hsa-miR-6796-5p, hsa-miR-6797-3p, hsa-miR-6799-5p, hsa-miR-6804-5p, hsa-miR-6807-5p, hsa-miR-6808-3p, hsa-miR-6808-5p, hsa-miR-6810-5p, hsa-miR-6813-5p, hsa-miR-6817-3p, hsa-miR-6818-3p, hsa-miR-6826-3p, hsa-miR-6827-5p, hsa-miR-6829-3p, hsa-miR-6831-5p, hsa-miR-6832-3p, hsa-miR-6837-5p, hsa-miR-6838-5p, hsa-miR-6840-3p, hsa-miR-6841-3p,
hsa-miR-6845-3p, hsa-miR-6846-3p, hsa-miR-6846-5p, hsa-miR-6848-5p, hsa-miR-6849-3p, hsa-miR-6853-5p, hsa-miR-6855-5p, hsa-miR-6857-5p, hsa-miR-6858-5p, hsa-miR-6859-3p, hsa-miR-6860, hsa-miR-6862-5p, hsa-miR-6864-3p, hsa-miR-6867-3p, hsa-miR-6867-5p, hsa-miR-6869-5p, hsa-miR-6870-5p, hsa-miR-6871-3p, hsa-miR-6873-3p, hsa-miR-6873-5p, hsa-miR-6881-3p, hsa-miR-6882-5p, hsa-miR-6883-3p, hsa-miR-6883-5p, hsa-miR-6884-5p,
hsa-miR-6885-5p, hsa-miR-6887-5p, hsa-miR-6888-5p, hsa-miR-6890-3p, hsa-miR-6893-5p, hsa-miR-6894-5p, hsa-miR-6895-3p, hsa-miR-7-5p, hsa-miR-7106-5p, hsa-miR-7109-5p, hsa-miR-7110-3p, hsa-miR-7111-3p, hsa-miR-7111-5p, hsa-miR-7112-3p, hsa-miR-7113-3p, hsa-miR-7113-5p, hsa-miR-7151-3p, hsa-miR-7155-5p, hsa-miR-7156-3p, hsa-miR-7157-5p, hsa-miR-744-5p, hsa-miR-7515, hsa-miR-766-3p, hsa-miR-769-3p, hsa-miR-769-5p,
hsa-miR-7703, hsa-miR-7851-3p, hsa-miR-7856-5p, hsa-miR-7973, hsa-miR-8054, hsa-miR-8055, hsa-miR-8089, hsa-miR-8485, hsa-miR-874-3p, hsa-miR-874-5p, hsa-miR-876-5p, hsa-miR-877-5p, hsa-miR-887-5p, hsa-miR-890, hsa-miR-891b, hsa-miR-9-3p, hsa-miR-92a-1-5p, hsa-miR-92a-3p, hsa-miR-92b-3p, hsa-miR-93-5p, hsa-miR-935, hsa-miR-939-3p, hsa-miR-940, hsa-miR-942-3p, hsa-miR-943,
hsa-miR-944, hsa-miR-9500, hsa-miR-98-5p
